Relations of Homo sapiens ASPSCR1 in MSigDB transcription factor motif sets, through Pathway Commons

ASPSCR1 has its expression controlled by MAFG; MYC; NFE2L1; SP1; SREBF1.